Organism: Homo sapiens
Source: Enrichr library Rare Diseases GeneRIF Gene Lists
Set type: genes associated with a disease
Resource: https://www.ncbi.nlm.nih.gov/gene/about-generif

Genes (16):
- RBCK1 (RANBP2-type and C3HC4-type zinc finger containing 1)
- SLC2A4 (solute carrier family 2 member 4)
- AMPD1 (adenosine monophosphate deaminase 1)
- GAA (alpha glucosidase)
- SLC16A4 (solute carrier family 16 member 4)
- MGAM (maltase-glucoamylase)
- PHKG2 (phosphorylase kinase catalytic subunit gamma 2)
- ACE (angiotensin I converting enzyme)
- LAMP2 (lysosome associated membrane protein 2)
- MFRP (membrane frizzled-related protein)
- AGL (amylo-alpha-1,6-glucosidase and 4-alpha-glucanotransferase)
- PRKAG2 (protein kinase AMP-activated non-catalytic subunit gamma 2)
- ACTN3 (actinin alpha 3)
- PPARGC1A (PPARG coactivator 1 alpha)
- PYGM (glycogen phosphorylase, muscle associated)
- SLC37A4 (solute carrier family 37 member 4)

Gene set: Glycogen storage disease type 12
